Thermococcus litoralis DSM 5473: curated Gene Ontology annotations
Source: UniProt-GOA
Evidence codes: EXP inferred from experiment; IC inferred by curator; IDA direct assay; IPI physical interaction

ATP-binding cassette (ABC) transporter complex (cellular component, GO:0043190)
- malF (Trehalose/maltose transport system permease protein MalF): part of, IDA PMID:11453995
- malG (Trehalose/maltose transport system permease protein MalG): part of, IDA PMID:11453995
- malE (Trehalose/maltose-binding protein MalE): part of, IDA PMID:11453995; part of, IPI with UniProtKB:O51924, UniProtKB:Q7LYX6, UniProtKB:Q9YGA6 PMID:11453995

ATP-binding cassette (ABC) transporter complex, substrate-binding subunit-containing (cellular component, GO:0055052)
- malE: part of, IC PMID:16532450

maltose transport (biological process, GO:0015768)
- malE: involved in, IC PMID:16532450

ADP-specific glucokinase activity (molecular function, GO:0043843)
- glkA (ADP-dependent glucose/glucosamine kinase): enables, EXP PMID:23818958; enables, EXP PMID:11098152

aldehyde ferredoxin oxidoreductase activity (molecular function, GO:0033726)
- for (Tungsten-containing formaldehyde ferredoxin oxidoreductase): enables, EXP PMID:8390467

maltose binding (molecular function, GO:1901982)
- malE: enables, IDA PMID:16532450

methionine racemase activity (molecular function, GO:0018111)
- OCC_10945 (Leucine/methionine racemase): enables, EXP PMID:33942867

trehalose synthase activity (molecular function, GO:0102986)
- treT (Trehalose synthase): enables, EXP PMID:15364950
